HPO Gene-Disease Associations
Organism: Homo sapiens
Source: Harmonizome
Phenotype-causing gene mutations of human phenotypes from disease knowledgebases

## pulmonary artery atresia
A congenital anomaly with e narrowing or complete absence of the opening between the right ventricle and the pulmonary artery. (Human Phenotype Ontology, HP_0004935)
Genes: CRELD1, FADD, GDF1, NKX2-5, STRA6

## congenital blindness
Blindness with onset at birth. (Human Phenotype Ontology, HP_0007875)
Genes: ATIC, CEP290, LRAT, RD3

## platelet antibody positive
The presence in the serum of autoantibodies directed against thrombocytes. (Human Phenotype Ontology, HP_0003454)
Genes: CASP10, FAS, FASLG, FCGR2C

## cone-shaped epiphyses of the proximal phalanges of the hand
Genes: IHH, TRPS1

## neoplasm of the outer ear
A tumor (abnormal growth of tissue) of the outer ear. (Human Phenotype Ontology, HP_0040095)
Genes: CHRNG

## widening of cervical spinal canal
Genes: GLE1

## increased serum iron
Genes: BCS1L, HFE, HJV

## adrenal gland dysgenesis
Abnormal development of the adrenal gland. (Human Phenotype Ontology, HP_0008216)
Genes: HYLS1, WNT3, WNT4

## intermittent microsaccadic pursuits
Genes: KCND3

## short lingual frenulum
The presence of an abnormally short lingual frenulum. (Human Phenotype Ontology, HP_0000200)
Genes: B3GLCT

## multiple prenatal fractures
The presence of bone fractures in the prenatal period that are diagnosed at birth or before. (Human Phenotype Ontology, HP_0005855)
Genes: COL1A1, COL1A2, CRTAP, LBR, P3H1, PPIB

## blood group antigen abnormality
An abnormality of an erythrocyte cell surface molecule. (Human Phenotype Ontology, HP_0010970)
Genes: GCNT2, KLF1

## progressive distal muscle weakness
Progressively reduced strength of the distal musculature. (Human Phenotype Ontology, HP_0009063)
Genes: LDB3, MYOT, TRPV4

## abnormality of orotic acid metabolism
An abnormality of the metabolism of orotic acid. (Human Phenotype Ontology, HP_0010928)
Genes: ARG1, ASL, ASS1, SLC7A7, UMPS

## triangular shaped distal phalanges of the hand
Genes: DDR2

## granular osmiophilic deposits (grod) in cells
Genes: CLN6, DNAJC5

## vitamin e deficiency
Genes: TTPA

## loss of ability to walk
Genes: ADAR, AP4S1, TWNK, ERBB4, HYCC1

## abnormality of the falx cerebri
An abnormality of the Falx cerebri. (Human Phenotype Ontology, HP_0010653)
Genes: ABCC6, COL11A1, DDR2, PTCH1, PTCH2, SUFU

## absent/hypoplastic paranasal sinuses
Aplasia or hypoplasia of the paranasal sinuses. (Human Phenotype Ontology, HP_0005453)
Genes: AMER1, FUCA1, RUNX2

## broad distal phalanx of the toes
Increased width of the distal phalanx of toe of one or more toes. (Human Phenotype Ontology, HP_0010186)
Genes: HOXD13

## respiratory acidosis
Acidosis because of respiratory retention of carbon dioxide. (Human Phenotype Ontology, HP_0005972)
Genes: DECR1

## abnormality of vitamin e metabolism
Genes: TTPA

## recurrent thrombophlebitis
Repeated episodes of inflammation of a vein associated with venous thrombosis (blood clot formation within the vein). (Human Phenotype Ontology, HP_0004419)
Genes: F2

## duplication of distal phalanx of toe
A partial or complete duplication of one or more distal phalanx of toe. (Human Phenotype Ontology, HP_0010193)
Genes: CANT1

## impaired fsh and lh secretion
Genes: ANOS1

## abnormality of the antitragus
An abnormality of the antitragus, which is a small tubercle opposite to the tragus of the ear. The antitragus and the tragus are separated by the intertragic notch. (Human Phenotype Ontology, HP_0009896)
Genes: B3GAT3, KCTD1, RAB3GAP2

## high-frequency hearing impairment
Genes: AP1S2, DSPP, GJB3, MYH9, RPGR, SMPX

## mitochondrial respiratory chain defects
Genes: FBXL4, TRMU

## postlingual sensorineural hearing impairment
A form of sensorineural hearing impairment with onset after the acquisition of speech. (Human Phenotype Ontology, HP_0008596)
Genes: COCH, TIMM8A

